Organism: Homo sapiens
Source: ChEA3 tissue library, adipose
Content: genes co-expressed with the factor in samples of this tissue

Co-expressed genes (300):
HDAC6, CLK2, TTC31, KAT2A, INO80E, HECTD3, POLL, TUT1, APBB3, STRADA, PLCG1, CENPT, PPIL2, TBC1D17, OTUD5, NXF1, MBD1, ASCC2, SH2B1, CALCOCO1, ARAF, POU6F1, RGL2, PAN2, CIRBP,
PKN3, SH3GLB2, CHKB, TRIP10, SLC29A1, CDK9, RNF167, DPH7, TDRD10, CTDSP1, POLM, MAP4K2, MBD6, ZNF692, PRPF6, PILRB, GIGYF1, SRRT, PYGO2, KLC4, ALS2CL, SNRNP70, LCAT, PLA2G6, ADCY4,
ARHGAP33, NEIL1, GGA3, CRTC2, CCDC159, TUBG2, CD81, PHF1, PABPN1, RAPGEFL1, LAS1L, GORASP1, ENGASE, DCST2, UBA7, RP11-793H13.10, SAXO4, TAF1C, ABTB1, GRIPAP1, MAPRE3, TMUB2, CSAD, MLXIPL, ADGRG1,
WASH2P, CPNE2, DMAP1, PPT2, JMJD7-PLA2G4B, FHIP2B, NPEPL1, ULK3, USP21, TUBGCP6, FAM229A, PRR14, REM1, SYVN1, TLE5, RAD23A, CDK5RAP3, SH3GL1P3, FAM193B, HSPA12B, TSC2, MLLT6, CIZ1, NSUN5P1, PARP6,
MED24, SDR39U1, CPSF7, SEC31B, TBCD, CXXC1, PLA2G4B, IRF3, PCED1A, PDE2A, TTLL3, RECQL5, GDPD3, EPHX1, ZMIZ2, MAN2C1, GALT, MYO15B, LZTR1, INPP5E, WDR45, STARD3, ZNF862, ADAM15, IFFO1,
MTMR9LP, HIP1R, LGI4, WBP2, RAB5B, DCAF15, CLASRP, AC255361.1, SLC25A28, ZNF251, RAPGEF3, LENG8, YBX2, ZFYVE27, PTPN18, ARHGEF1, ATF6B, TBKBP1, CDK10, RGS11, PRMT2, HSF4, PRICKLE4, MAN2A2, CCNL2,
PYROXD2, RXRB, SUGP1, ZSCAN18, ROBO4, PDE4A, DRC4, PTOV1, PAF1, CDK11A, EGLN2, IFT27, NFYC, GIT1, MAU2, DOCK6, CBX7, ABHD14B, ACBD4, EPOR, SPOUT1, CNPPD1, DNAJB2, PNPLA7, ANXA11,
PBXIP1, MAPK11, PHKA2, VARS2, DHRS1, KAT5, GABBR1, SOX13, MAPK3, YJEFN3, PBX2, PPP1R3E, USF2, FAAH, ZNF276, NOTCH4, PRKD2, SCARB1, HAAO, MAP3K6, ESAM, SH2D3C, CAMTA2, UCKL1, WASH3P,
PRPF40B, TMEM109, SLC9A8, AKAP17A, TNS2, ACTR1B, ACCS, RANBP3, CTSF, PHYKPL, CES4A, SCARF1, GDPD5, PIH1D1, RNF31, ADCY6, ACOX2, RP11-864I4.1, LIMS2, TBC1D13, RASGRP2, CCM2L, TINAGL1, RBM6, CNNM3,
CAPN11, CHRD, RHPN1, HID1, NRBP2, INPP5K, DENND6B, CRELD1, PLD2, VEGFB, PEAR1, BAG6, BGLAP, NARF, GSTK1, TMC6, PRPF3, CDH24, WDTC1, EGFL8, EML3, TMEM219, ITGA7, FLOT2, LPCAT4,
MAP3K11, ZNF362, VIPR1, TMEM8B, MTFR1L, PDE9A, DCAF5, SCNN1D, RP4-800G7.2, TCF7L1, ZFAND2B, MUS81, ABCA3, SLC25A35, FBXO44, TIE1, KIFC2, TBC1D9B, GSTM2, EXOC3, HOXB3, NISCH, DELE1, FLOT1, TCEA2,
IRX6, CASC3, WASH7P, NCOA5, FBXW4, LY6G5B, RALGDS, ARAP3, SEPTIN4, CCS, MZF1, MCF2L, TMEM74B, STAT6, CCDC17, ARHGEF15, SF3B2, PIGZ, SLC2A8, DXO, AKAP8, GDI1, INTS3, ECHDC2, TRARG1

Transcription factor: ZNF76 (zinc finger protein 76)
